PD231857
Homo sapiens, Probes & Drugs

Targets (9):
- TIMM10 (translocase of inner mitochondrial membrane 10): biochemical pActivity 5.21
- MCL1 (MCL1 apoptosis regulator, BCL2 family member): biochemical pActivity 5.25
- MAPT (microtubule associated protein tau): biochemical pActivity 4.85
- RORC (RAR related orphan receptor C): biochemical pActivity 4.55
- ALDH1A1 (aldehyde dehydrogenase 1 family member A1): biochemical pActivity 4.9
- TIMM23 (translocase of inner mitochondrial membrane 23): biochemical pActivity 5.26
- KMT2A (lysine methyltransferase 2A): biochemical pActivity 4.45
- HPGD (15-hydroxyprostaglandin dehydrogenase): biochemical pActivity 5.65
- NPSR1 (neuropeptide S receptor 1): biochemical pActivity 4.6
